# D630045J12Rik

Organism: Mus musculus
Source: miEAA, miRTarBase mature

microRNAs (17):
- mmu-let-7b-5p
- mmu-miR-1187
- mmu-miR-1198-5p
- mmu-miR-17-5p
- mmu-miR-181a-5p
- mmu-miR-297a-5p
- mmu-miR-297b-5p
- mmu-miR-297c-5p
- mmu-miR-425-5p
- mmu-miR-466a-5p
- mmu-miR-466d-5p
- mmu-miR-466e-5p
- mmu-miR-466i-5p
- mmu-miR-466k
- mmu-miR-466l-5p
- mmu-miR-466p-5p
- mmu-miR-511-3p
